Organism: Homo sapiens
Source: Enrichr library Orphanet Augmented 2021
Set type: genes associated with a disease
Resource: http://www.orphadata.org/

Genes (101):
SNRNP70, RNF31, LRCH4, CCDC9, GAK, ATP13A1, GATAD2A, SLC38A10, ARAP1, MAP3K11, CABIN1, TYK2, NBEAL2, RHOT2, HGS, PRKD2, KMT2B, NDOR1, WDR81, PHRF1, ARHGEF1, CTDP1, CPSF1, SYMPK, SELENOO,
REXO1, TUBGCP6, TEPSIN, SART1, EML3, UPF1, DPP9, CLASRP, RNPEPL1, DCAF15, ZNF646, TBC1D10B, MARK2, MED25, MINK1, ZBTB7B, GLI4, DENND4B, PKN1, FBRS, ABCA7, MYH9, MED15, CSNK1G2, TSC22D4,
MKNK2, RAVER1, DNM2, PNPLA6, CSK, MYO9B, PITPNM1, DGKQ, PRKCSH, TRABD, SH3BP1, STRN4, EDC4, GRK2, INPPL1, MAN2B1, DGKZ, INTS1, SBF1, GGA3, AP2A1, CAPN15, SF3A2, OGFR, LENG8,
ARRDC1, MAU2, USP19, SLC12A9, SBNO2, ARHGEF18, CLCN7, ATG2A, EHBP1L1, SPPL2B, RFX1, CSNK1D, PPP6R1, HDAC10, LEMD2, FZR1, SIPA1, GNB2, TMEM259, ZNF335, ABHD17A, PPP1R12C, PCNX3, POLG, TRAPPC14,
ZC3H3

Gene set: Fetal akinesia-cerebral and retinal hemorrhage syndrome ORPHA:363409
